Organism: Mus musculus
Source: DIANA-TarBase v9

Targets supported by HITS-CLIP (17):
Arl5b, Clasp1, Dcun1d4, Dennd4b, Desi2, Dusp4, Glyr1, Gvin1, Hk1, Iqgap1, Kcnab2, Macf1, Spred1, Tbl1xr1, Tnpo1, Tuba4a, Zfp217

microRNA: mmu-miR-6964-5p
